Organism: Drosophila melanogaster
Source: FlyEnrichr library GO Biological Process GeneRIF
Set type: genes linked to the term through PubMed papers that mention both

Genes (11):
- mei-S332 (meiotic from via Salaria 332)
- wdb (widerborst)
- 192347
- Mlh1 (Mlh1)
- cid (centromere identifier)
- Blm (Bloom syndrome helicase)
- Sse (Separase)
- wrd (well-rounded)
- cal1 (chromosome alignment defect 1)
- bb8 (big bubble 8)
- Cenp-C (Centromeric protein-C)

Gene set: male meiotic nuclear division (GO:0007140)
